Disease: Bacterial Infections and Mycoses
Species: Rattus norvegicus
Database: Rat Genome Database disease ontology annotations
Description: Infections caused by bacteria and fungi, general, specified, or unspecified.
Identifier: DOID:9004384
Parent terms: is a disease by infectious agent
Child terms with annotated genes: bacterial infectious disease (761); fungal infectious disease (130); Central Nervous System Infections (218); Soft Tissue Infections (1); Toxemia (165); Wound Infection (3)
Further genes annotated only to more specific terms: 870
Evidence codes: ISO sequence orthology

Genes annotated directly (1):
- Irak4 (interleukin-1 receptor-associated kinase 4): susceptibility, ISO PMID:12637671
